Gene list: Translation R-HSA-72766
Species: Homo sapiens
Database: Enrichr library Reactome 2022
Set type: genes taking part in a curated pathway
Resource: https://reactome.org/download-data

Genes (281):
EIF2B1, EIF3J, MRPL55, RPL27A, SRP19, YARS2, RPS14, FARSB, MRPL54, RPS4X, MRPS25, EIF2S3, RPS8, SEC61A2, RPS16, SEC61A1, TUFM, RPL31, EEF1A1, RPL10A, RPS4Y1, EIF4B, MRPS30, TRMT112, NARS2,
MTFMT, RPL9, SRP68, APEH, EIF5B, MRPL43, RPS20, MRPL19, MRPL30, EIF3E, MRPL3, SSR3, EIF3C, MRPL45, RPL35, AIMP1, RPL18, RPL38, SPCS2, RPL35A, MRPL15, RPL3, EIF3L, MRPL13, MRPL4,
EEF1E1, ETF1, RPS24, RPL39L, TARS1, EPRS1, EIF2B2, PTCD3, SARS2, MRPL53, MRPS21, RPL36AL, RPL7A, MRPS2, EIF4H, HARS1, SEC61G, MRPS16, RPL10L, MRPS17, TSFM, MRPL58, MRPL24, RPL22L1, MRPS22,
MRPS34, MRPL32, MRPS31, EIF3K, MRPS14, MRPL21, MRPL14, FAU, CARS2, RPS29, EIF4EBP1, SRPRB, MRPL1, RPS27L, EIF3M, SARS1, RPSA, RPL18A, RPS9, RPS23, RPS28, MRPS15, RPL21, MRPL35, RARS2,
RPL32, RPN2, EIF2B3, RPL37, RPS27, EIF4E, RPL5, MTRF1L, EIF3F, RPL8, SPCS1, MRPL41, EIF3H, RPS2, RPL4, EIF2B5, RPL36A, PPA2, RPL13A, RPLP0, MRPL48, RPS17, RPS12, MRPL11, MRPL16,
RPL36, SSR1, RPL23, SRPRA, MRPL47, RPL23A, SPCS3, EEF1B2, MRRF, EIF4A2, VARS1, SRP54, RPS6, PABPC1, MRPS18B, RPL11, EIF3G, RPL41, RPL34, DARS1, RPS13, RPL3L, RPL19, RPL29, MRPS27,
EIF4G1, DDOST, RPL28, MRPL50, RPLP2, AURKAIP1, MRPS6, FARS2, MRPL12, TARS2, LARS2, RPL37A, MRPL17, GADD45GIP1, RPL12, MRPL10, MRPS35, IARS1, SEC61B, SEC11A, MRPL51, EIF3I, MRPL38, ERAL1, EIF3A,
CARS1, RPL6, RPL15, RPLP1, KARS1, QARS1, RPS19, MRPL46, SEC11C, PPA1, YARS1, RPL30, MTIF2, RPS15A, RPS4Y2, DLGAP3, EIF3D, MRPS33, SRP72, OXA1L, MRPL40, EIF1AX, RPL26, WARS1, RPS25,
IARS2, SSR2, RSL24D1, GSPT1, MRPL33, MTIF3, MRPL57, EIF4A1, EEF1D, UBA52, RPS3A, TRAM1, MRPL9, MRPL44, RPL27, MRPL42, MRPL34, MRPL20, MRPL36, MRPS5, VARS2, MRPL39, LARS1, EEF1A2, WARS2,
GSPT2, MRPS18A, RPL22, GARS1, MRPL23, MRPL52, AIMP2, KGD4, MRPS7, MRPL37, EEF1G, RPS7, RPS5, MRPS10, RPL7, RPL39, EEF2, EIF3B, CHCHD1, MARS2, RPS11, EIF5, EIF2S2, MRPS23, MRPS26,
RPS3, EIF2S1, NARS1, MRPS11, PARS2, MRPL18, MRPS9, RPN1, DARS2, EIF2B4, MRPS24, RPS21, GFM1, RPL14, AARS2, AARS1, RPS15, RARS1, RPS10, GFM2, SRP14, FARSA, MARS1, EARS2, RPL26L1,
HEMK2, MRPS18C, RPS27A, DTD1, SSR4, MRPL49
